Transcription factor: SMARCC2 (SWI/SNF related BAF chromatin remodeling complex subunit C2)
Species: Homo sapiens
Database: TransmiR v3, ChIP-seq

Level 1: binding at a predicted promoter (160):
hsa-mir-6770-2, hsa-mir-3174, hsa-mir-1248, hsa-mir-6724-3, hsa-mir-548e, hsa-mir-342, hsa-mir-4451, hsa-mir-9-3, hsa-mir-6821, hsa-mir-548s, hsa-mir-6889, hsa-mir-636, hsa-mir-1301, hsa-mir-30e, hsa-mir-1470, hsa-mir-6516, hsa-mir-15b, hsa-mir-3150a, hsa-mir-3648-2, hsa-mir-548ac, hsa-mir-3714, hsa-mir-3124, hsa-mir-4767, hsa-mir-4514, hsa-mir-4746,
hsa-mir-582, hsa-mir-3940, hsa-mir-16-1, hsa-mir-1303, hsa-mir-3180-1, hsa-mir-1184-1, hsa-mir-12121, hsa-mir-16-2, hsa-mir-5088, hsa-mir-6880, hsa-mir-3919, hsa-mir-5690, hsa-mir-20a, hsa-mir-4747, hsa-mir-718, hsa-mir-422a, hsa-mir-4774, hsa-mir-3155a, hsa-let-7a-3, hsa-mir-6835, hsa-mir-3692, hsa-mir-7847, hsa-mir-7-3, hsa-mir-3180-3, hsa-mir-4430,
hsa-mir-5703, hsa-mir-7855, hsa-mir-4735, hsa-mir-8076, hsa-mir-11401, hsa-mir-5704, hsa-mir-19a, hsa-mir-30c-1, hsa-mir-6724-1, hsa-mir-5787, hsa-mir-10401, hsa-mir-3928, hsa-mir-6511a-2, hsa-mir-4674, hsa-mir-6073, hsa-mir-6716, hsa-mir-4511, hsa-mir-12122, hsa-mir-125b-2, hsa-mir-7973-2, hsa-mir-4763, hsa-mir-6132, hsa-mir-548v, hsa-mir-3140, hsa-mir-4728,
hsa-mir-1281, hsa-mir-451a, hsa-mir-153-1, hsa-mir-18a, hsa-let-7f-1, hsa-mir-4304, hsa-let-7c, hsa-mir-4732, hsa-mir-3196, hsa-mir-3180-5, hsa-mir-6773, hsa-mir-4298, hsa-mir-4472-2, hsa-mir-6726, hsa-mir-99a, hsa-mir-3648-1, hsa-mir-3183, hsa-mir-144, hsa-mir-12128, hsa-mir-568, hsa-mir-92a-1, hsa-mir-6796, hsa-mir-6862-2, hsa-mir-1199, hsa-mir-3681,
hsa-mir-1302-3, hsa-mir-4465, hsa-mir-4462, hsa-mir-766, hsa-mir-15a, hsa-mir-3180-2, hsa-mir-6089-1, hsa-mir-3193, hsa-mir-6129, hsa-mir-4665, hsa-mir-6776, hsa-let-7d, hsa-mir-126, hsa-mir-17, hsa-mir-3619, hsa-mir-339, hsa-mir-4744, hsa-mir-6757, hsa-mir-661, hsa-mir-19b-1, hsa-mir-9903, hsa-mir-548o, hsa-mir-3188, hsa-mir-1225, hsa-mir-6799,
hsa-let-7a-1, hsa-mir-6859-2, hsa-mir-1302-10, hsa-mir-3908, hsa-let-7b, hsa-mir-6872, hsa-mir-4787, hsa-mir-6819, hsa-mir-1268b, hsa-mir-561, hsa-mir-4522, hsa-mir-7705, hsa-mir-5580, hsa-mir-606, hsa-mir-1302-2, hsa-mir-5693, hsa-mir-6782, hsa-mir-10396a, hsa-mir-12114, hsa-mir-1843, hsa-mir-613, hsa-mir-4692, hsa-mir-3917, hsa-mir-1538, hsa-mir-3613,
hsa-mir-1183, hsa-mir-5684, hsa-mir-1296, hsa-mir-3180-4, hsa-mir-1181, hsa-mir-4802, hsa-mir-135b, hsa-mir-4505, hsa-mir-3649, hsa-mir-12136

Level 2: binding at a promoter supported by high-throughput data (149):
- hsa-let-7e
- hsa-mir-101-1
- hsa-mir-1253
- hsa-mir-125a
- hsa-mir-1278
- hsa-mir-1284
- hsa-mir-1294
- hsa-mir-1322
- hsa-mir-181a-2
- hsa-mir-181b-2
- hsa-mir-181c
- hsa-mir-181d
- hsa-mir-1825
- hsa-mir-199a-2
- hsa-mir-199b
- hsa-mir-210
- hsa-mir-214
- hsa-mir-2277
- hsa-mir-23a
- hsa-mir-24-2
- hsa-mir-26a-2
- hsa-mir-27a
- hsa-mir-2909
- hsa-mir-301a
- hsa-mir-30b
- hsa-mir-30d
- hsa-mir-3125
- hsa-mir-3129
- hsa-mir-3146
- hsa-mir-3154
- hsa-mir-3179-1
- hsa-mir-3179-4
- hsa-mir-3198-1
- hsa-mir-326
- hsa-mir-33a
- hsa-mir-340
- hsa-mir-346
- hsa-mir-3605
- hsa-mir-3611
- hsa-mir-3654
- hsa-mir-3662
- hsa-mir-3671
- hsa-mir-3926-1
- hsa-mir-3938
- hsa-mir-3944
- hsa-mir-4257
- hsa-mir-4292
- hsa-mir-4315-1
- hsa-mir-4315-2
- hsa-mir-4435-1
- hsa-mir-4435-2
- hsa-mir-4438
- hsa-mir-4458
- hsa-mir-4461
- hsa-mir-4479
- hsa-mir-4485
- hsa-mir-4506
- hsa-mir-4515
- hsa-mir-4523
- hsa-mir-454
- hsa-mir-455
- hsa-mir-4642
- hsa-mir-4654
- hsa-mir-4667
- hsa-mir-4668
- hsa-mir-4673
- hsa-mir-4684
- hsa-mir-4698
- hsa-mir-4700
- hsa-mir-4709
- hsa-mir-4714
- hsa-mir-4729
- hsa-mir-4745
- hsa-mir-4749
- hsa-mir-4771-2
- hsa-mir-4796
- hsa-mir-4804
- hsa-mir-484
- hsa-mir-491
- hsa-mir-5089
- hsa-mir-5096
- hsa-mir-5194
- hsa-mir-548al
- hsa-mir-548c
- hsa-mir-548j
- hsa-mir-548o-2
- hsa-mir-555
- hsa-mir-556
- hsa-mir-558
- hsa-mir-566
- hsa-mir-571
- hsa-mir-574
- hsa-mir-590
- hsa-mir-591
- hsa-mir-593
- hsa-mir-607
- hsa-mir-616
- hsa-mir-619
- hsa-mir-625
- hsa-mir-628
- hsa-mir-634
- hsa-mir-640
- hsa-mir-6504
- hsa-mir-6505
- hsa-mir-6506
- hsa-mir-6511a-1
- hsa-mir-6511b-1
- hsa-mir-6511b-2
- hsa-mir-6512
- hsa-mir-6723
- hsa-mir-6731
- hsa-mir-6749
- hsa-mir-6750
- hsa-mir-6755
- hsa-mir-6764
- hsa-mir-6766
- hsa-mir-6769a
- hsa-mir-6770-1
- hsa-mir-6770-3
- hsa-mir-6772
- hsa-mir-6781
- hsa-mir-6794
- hsa-mir-6802
- hsa-mir-6803
- hsa-mir-6804
- hsa-mir-6808
- hsa-mir-6813
- hsa-mir-6843
- hsa-mir-6844
- hsa-mir-6859-1
- hsa-mir-6859-3
- hsa-mir-6861
- hsa-mir-6869
- hsa-mir-6875
- hsa-mir-6876
- hsa-mir-6882
- hsa-mir-6892
- hsa-mir-7108
- hsa-mir-765
- hsa-mir-7854
- hsa-mir-8063
- hsa-mir-8072
- hsa-mir-8085
- hsa-mir-941-1
- hsa-mir-941-2
- hsa-mir-941-3
- hsa-mir-941-4
- hsa-mir-941-5
- hsa-mir-99b
